Organism: Sus scrofa
Source: Gene Ontology annotations
Aspect: molecular function
Evidence codes: IBA biological aspect of ancestor; IEA electronic annotation

Genes annotated directly (1):
- CYP46A1 (cytochrome P450 family 46 subfamily A member 1): enables, IEA; IBA

GO term: cholesterol 24-hydroxylase activity
Catalysis of the reaction: cholesterol + H+ + NADPH + O2 = (24S)-24-hydroxycholesterol + H2O + NADP+.
Identifier: GO:0033781
Parent terms: is a oxidoreductase activity, acting on paired donors, with incorporation or reduction of molecular oxygen, reduced flavin or flavoprotein as one donor, and incorporation of one atom of oxygen
